Organism: Homo sapiens
Source: DSigDB
Evidence: approved drug, ChEMBL activity

Targets (6):
- POLK (DNA polymerase kappa): Potency 50118.7 nM
- CYP2D6 (cytochrome P450 family 2 subfamily D member 6 (gene/pseudogene))
- CYP2C9 (cytochrome P450 family 2 subfamily C member 9)
- CYP2C19 (cytochrome P450 family 2 subfamily C member 19)
- CYP1A2 (cytochrome P450 family 1 subfamily A member 2)
- CYP3A4 (cytochrome P450 family 3 subfamily A member 4)

Compound: amoxicillin
